# 2-methoxy-6-polyprenolphenol 4-hydroxylase activity

Organism: Mus musculus
Source: Gene Ontology annotations
Aspect: molecular function
Evidence codes: IEA electronic annotation; ISO sequence orthology; ISS sequence or structural similarity

Catalysis of the reaction: 2-methoxy-6-(all-trans-polyprenyl)phenol + 2 reduced [2Fe-2S]-[ferredoxin] + O2 + 2 H+ = 2-methoxy-6-(all-trans-polyprenyl)benzene-1,4-diol + 2 oxidized [2Fe-2S]-[ferredoxin] + H2O.

Genes annotated directly (1):
- Coq6 (coenzyme Q6 monooxygenase): enables, IEA; ISS; ISO

Identifier: GO:0120538
Parent terms: is a oxidoreductase activity, acting on paired donors, with incorporation or reduction of molecular oxygen, reduced iron-sulfur protein as one donor, and incorporation of one atom of oxygen
